Gene set: GOBP_L_ALPHA_AMINO_ACID_TRANSMEMBRANE_TRANSPORT
Species: Homo sapiens
Database: MSigDB 2026.2.Hs, GO biological process
Description: L-alpha-amino acid transmembrane transport
Exact source: GO:1902475

Members (70):
- ACE2 (angiotensin converting enzyme 2)
- ARL6IP1 (ARL6 interacting reticulophagy regulator 1)
- ARL6IP5 (ARF like GTPase 6 interacting protein 5)
- ATP1A2 (ATPase Na+/K+ transporting subunit alpha 2)
- CLN3 (CLN3 lysosomal/endosomal transmembrane protein, battenin)
- CLTRN (collectrin, amino acid transport regulator)
- ITGB1 (integrin subunit beta 1)
- MFSD12 (major facilitator superfamily domain containing 12)
- NTSR1 (neurotensin receptor 1)
- PER2 (period circadian regulator 2)
- PRAF2 (PRA1 domain family member 2)
- SLC15A4 (solute carrier family 15 member 4)
- SLC17A6 (solute carrier family 17 member 6)
- SLC17A7 (solute carrier family 17 member 7)
- SLC17A8 (solute carrier family 17 member 8)
- SLC1A1 (solute carrier family 1 member 1)
- SLC1A2 (solute carrier family 1 member 2)
- SLC1A3 (solute carrier family 1 member 3)
- SLC1A4 (solute carrier family 1 member 4)
- SLC1A5 (solute carrier family 1 member 5)
- SLC1A6 (solute carrier family 1 member 6)
- SLC1A7 (solute carrier family 1 member 7)
- SLC22A2 (solute carrier family 22 member 2)
- SLC25A12 (solute carrier family 25 member 12)
- SLC25A13 (solute carrier family 25 member 13)
- SLC25A15 (solute carrier family 25 member 15)
- SLC25A18 (solute carrier family 25 member 18)
- SLC25A2 (solute carrier family 25 member 2)
- SLC25A22 (solute carrier family 25 member 22)
- SLC25A29 (solute carrier family 25 member 29)
- SLC25A45 (solute carrier family 25 member 45)
- SLC36A4 (solute carrier family 36 member 4)
- SLC38A1 (solute carrier family 38 member 1)
- SLC38A10 (solute carrier family 38 member 10)
- SLC38A11 (solute carrier family 38 member 11)
- SLC38A2 (solute carrier family 38 member 2)
- SLC38A3 (solute carrier family 38 member 3)
- SLC38A4 (solute carrier family 38 member 4)
- SLC38A5 (solute carrier family 38 member 5)
- SLC38A6 (solute carrier family 38 member 6)
- SLC38A8 (solute carrier family 38 member 8)
- SLC38A9 (solute carrier family 38 member 9)
- SLC3A1 (solute carrier family 3 member 1)
- SLC3A2 (solute carrier family 3 member 2)
- SLC43A1 (solute carrier family 43 member 1)
- SLC43A2 (solute carrier family 43 member 2)
- SLC47A1 (solute carrier family 47 member 1)
- SLC66A1 (solute carrier family 66 member 1)
- SLC66A1LP (solute carrier family 66 member 1 like, pseudogene)
- SLC6A20 (solute carrier family 6 member 20)
- SLC7A1 (solute carrier family 7 member 1)
- SLC7A10 (solute carrier family 7 member 10)
- SLC7A11 (solute carrier family 7 member 11)
- SLC7A13 (solute carrier family 7 member 13)
- SLC7A2 (solute carrier family 7 member 2)
- SLC7A3 (solute carrier family 7 member 3)
- SLC7A4 (solute carrier family 7 member 4)
- SLC7A5 (solute carrier family 7 member 5)
- SLC7A5P1 (solute carrier family 7 member 5 pseudogene 1)
- SLC7A5P2 (solute carrier family 7 member 5 pseudogene 2)
- SLC7A6 (solute carrier family 7 member 6)
- SLC7A7 (solute carrier family 7 member 7)
- SLC7A8 (solute carrier family 7 member 8)
- SLC7A9 (solute carrier family 7 member 9)
- TMEM44 (transmembrane protein 44)
- TNF (tumor necrosis factor)
- TTYH1 (tweety family member 1)
- TTYH2 (tweety family member 2)
- TTYH3 (tweety family member 3)
- UCP2 (uncoupling protein 2)
